Organism: Homo sapiens
Source: miEAA, NPInter mature

microRNAs (40):
- hsa-miR-105-3p
- hsa-miR-141-3p
- hsa-miR-186-3p
- hsa-miR-194-5p
- hsa-miR-200a-3p
- hsa-miR-205-3p
- hsa-miR-20a-3p
- hsa-miR-217-5p
- hsa-miR-22-3p
- hsa-miR-29a-3p
- hsa-miR-302c-3p
- hsa-miR-30d-3p
- hsa-miR-3118
- hsa-miR-3120-3p
- hsa-miR-3130-3p
- hsa-miR-3142
- hsa-miR-3143
- hsa-miR-320a-3p
- hsa-miR-320b
- hsa-miR-320c
- hsa-miR-320d
- hsa-miR-335-3p
- hsa-miR-4317
- hsa-miR-4328
- hsa-miR-452-3p
- hsa-miR-488-3p
- hsa-miR-493-3p
- hsa-miR-501-3p
- hsa-miR-502-3p
- hsa-miR-519a-3p
- hsa-miR-519b-3p
- hsa-miR-519c-3p
- hsa-miR-520a-3p
- hsa-miR-525-3p
- hsa-miR-532-3p
- hsa-miR-545-3p
- hsa-miR-548d-3p
- hsa-miR-548t-5p
- hsa-miR-589-3p
- hsa-miR-802

microRNA set: ELP2
